Organism: Homo sapiens
Source: Harmonizome dataset CCLE Cell Line Gene Expression Profiles
Set type: cell line
Association: gene-cell line associations by differential expression of gene across cell lines
Measurement: gene expression by microarray

High expression (275):
TECRL, LOC440704, SLITRK3, DHRS7B, COMMD9, TMEM11, SPINK6, LOC285423, CLEC2L, TRAF6, LOC100128840, MAP2K3, DHRSX, AKAP10, LOC100506272, USP22, API5, SPINK13, FOXRED1, POLE2, DSC3, WDHD1, NRG1, PABPC4L, DRC3,
LOC285740, TRIM7, IFTAP, TMEM218, ALKBH3, DSG3, TBX1, ATPAF2, SLC47A1, TTI2, CLPB, SPINK5, BRINP3, SLC22A8, LHX9, PGRMC1, PDHX, ALDH3A2, RTRAF, NDUFS3, DRG2, TRIM44, EIF1AY, FKBP3, SNRPF,
UQCC4, LRR1, ZFY, HARS1, DCPS, XRCC4, PCDHB1, PTPMT1, GEMIN2, SHMT1, CYP26A1, HSD17B12, SPATS2, POP5, SRA1, IRX4, LCE3D, AADACL2, GID4, TMX1, CDH9, PUF60, MAPK1IP1L, CDIN1, PRPSAP2,
CDC23, CYC1, CNTN1, ALKBH5, SPRR2G, MRPL47, ANAPC15, LINC02875, SACK1H, TRAV9-2, LOC100505853, BCHE, TCOF1, BRDT, NDUFB5, SPINK7, FJX1, KCNH4, EXOSC4, TMTC3, CDKN3, SRPRA, POLR1H, TP73, CD44,
LOC100507316, SMCR8, CCDC33, HSPA4L, FYRD1, KCTD1, DOHH, GABRG1, NKX2-5, XRCC3, GPN3, E2F4, KCNH3, C7orf33, ANXA10, DPPA5, ARFGAP2, SOCS4, TRIAP1, ATP2A2, PYCR3, PIK3C2G, CIAPIN1, AEBP2, MRPL22,
CDSN, DLGAP5, TIRAP, MAEL, BIRC5, ABCF3, CTU2, TMEM72-AS1, LOC100499194, KRT6A, KIAA1210, DSG1, SIRAL1, EIF2B1, HOXB1, ALDH3A1, FANCM, TYSND1, USH1G, POLR3B, ZNF202, MAK16, YARS2, SRGAP3-AS2, CWF19L2,
NUP37, PROKR2, SPC25, AMZ2, TSSK3, ATP5MJ, PGAM5, LINC02693, TRAPPC8, RNASE11, VPS29, SACK1C, PWP1, NPFFR1, EPHA3, H2AC16, ALOX12P2, KRTDAP, DNAJC19, PLAC1, TSR3, RFC4, H1-8, ARHGAP1, SI,
LAMTOR1, NDUFA12, TRIM40, GLIS3-AS1, DUS3L, GPR27, CFAP20DC, ADARB2, R3HDML, PSORS1C2, TMEM154, RAB1A, TSSK2, ACCS, NDUFC1, OR8B8, RPUSD4, ZC3H3, LINC02878, AIMP1, C8orf33, KRT5, TEDC2, SLIRP-OT1, CTNNA3,
KRT9, TFAP4, DIRAS3, VDAC3, RBM34, FDXR, NEDD1, LY6K, FNDC7, KRT75, SCFD1, CBY2, PARL, JPT1, CCHCR1, LOC728819, COBLL1, PEX16, PSMD9, LOC100507033, TACO1, EMC6, GFM1, PPP4R1L, SLC47A2,
FER, KIR2DL3, RPL31, AURKB, EMC8, ANKRD50, CD8A, BRMS1L, ZCCHC12, MTCH2, TRAM1L1, C4orf33, AACSP1, GUCA1C, SGCZ, SSTR5, INTS14, NIPA2, SNORA74A, DNM1L, SNHG4, PCDH10, KRT14, ANAPC7, AGBL2,
KITLG, FSTL5, RAB35, TOP3A, PKMYT1, JADE2, PRR22, CSN1S2AP, G2E3, TANGO6, MRPL38, ACVR1C, DSEL, DUS2, SLC52A1, MPDU1, ZDHHC12, MROH9, CCDC85C, NR1H3, RFT1, ATP5IF1, HCG4, SPA17, RAG1

Low expression (114):
- LMAN1 (lectin, mannose binding 1)
- CRTAM (cytotoxic and regulatory T cell molecule)
- BKGD (beta-keto-L-gulonate decarboxylase)
- HDHD2 (haloacid dehalogenase like hydrolase domain containing 2)
- C19orf12 (chromosome 19 open reading frame 12)
- DAOA-AS1 (DAOA antisense RNA 1)
- LTB4R2 (leukotriene B4 receptor 2)
- PICALM (phosphatidylinositol binding clathrin assembly protein)
- CREBZF (CREB/ATF bZIP transcription factor)
- PALS1 (protein associated with LIN7 1, MAGUK p55 family member)
- NKAPD1 (NKAP domain containing 1)
- CEP57 (centrosomal protein 57)
- PIWIL2 (piwi like RNA-mediated gene silencing 2)
- TTC3 (tetratricopeptide repeat domain 3)
- ACAD8 (acyl-CoA dehydrogenase family member 8)
- EIF2AK3 (eukaryotic translation initiation factor 2 alpha kinase 3)
- PCF11 (PCF11 cleavage and polyadenylation factor subunit)
- GYPE (glycophorin E (MNS blood group))
- G6PC3 (glucose-6-phosphatase catalytic subunit 3)
- PNPLA8 (patatin like domain 8, phospholipase A2)
- FAM99B (family with sequence similarity 99 member B)
- CLEC4G (C-type lectin domain family 4 member G)
- CDO1 (cysteine dioxygenase type 1)
- PRTN3 (proteinase 3)
- AFF4 (ALF transcription elongation factor 4)
- POLI (DNA polymerase iota)
- C1GALT1 (core 1 synthase, glycoprotein-N-acetylgalactosamine 3-beta-galactosyltransferase 1)
- LINC02877 (long independently transcribed non-coding RNA 2877)
- VRK3 (VRK serine/threonine kinase 3)
- FAM76B (family with sequence similarity 76 member B)
- RAB30 (RAB30, member RAS oncogene family)
- SUCO (SUN domain containing ossification factor)
- BIRC2 (baculoviral IAP repeat containing 2)
- ALG9 (ALG9 alpha-1,2-mannosyltransferase)
- RSL1D1 (ribosomal L1 domain containing 1)
- ARK2N (arkadia (RNF111) N-terminal like PKA signaling regulator 2N)
- FAM13A-AS1 (FAM13A antisense RNA 1)
- ZNF473 (zinc finger protein 473)
- RASGEF1C (RasGEF domain family member 1C)
- ANKRD27 (ankyrin repeat domain 27)
- FAP (fibroblast activation protein alpha)
- LRRC31 (leucine rich repeat containing 31)
- TMEM126B (transmembrane protein 126B)
- TRIM51 (tripartite motif-containing 51)
- ZFAND3 (zinc finger AN1-type containing 3)
- LOC100506258
- TMEM123 (transmembrane protein 123)
- CNDP2 (carnosine dipeptidase 2)
- HCRT (hypocretin neuropeptide precursor)
- CPXM2 (carboxypeptidase X, M14 family member 2)
- RIMBP2 (RIMS binding protein 2)
- CDK19 (cyclin dependent kinase 19)
- CCDC90B (coiled-coil domain containing 90B)
- ZBBX (zinc finger B-box domain containing)
- TECPR1 (tectonin beta-propeller repeat containing 1)
- GRAMD1A (GRAM domain containing 1A)
- WDR7 (WD repeat domain 7)
- UBE2DNL (ubiquitin conjugating enzyme E2 D N-terminal like (pseudogene))
- FAM50A (family with sequence similarity 50 member A)
- SMAD2 (SMAD family member 2)
- VENTXP1 (VENT homeobox pseudogene 1)
- ZMYND8 (zinc finger MYND-type containing 8)
- KLHDC10 (kelch domain containing 10)
- MED17 (mediator complex subunit 17)
- ANKRD49 (ankyrin repeat domain 49)
- ZNF292 (zinc finger protein 292)
- NFKBIE (NFKB inhibitor epsilon)
- YPEL5 (yippee like 5)
- CHRNG (cholinergic receptor nicotinic gamma subunit)
- GARRE1 (granule associated Rac and RHOG effector 1)
- KLHL24 (kelch like family member 24)
- KIAA0232 (KIAA0232)
- STBD1 (starch binding domain 1)
- RABGEF1 (RAB guanine nucleotide exchange factor 1)
- PP2D1 (protein phosphatase 2C like domain containing 1)
- CXorf38 (chromosome X open reading frame 38)
- CTSK (cathepsin K)
- ARHGAP24 (Rho GTPase activating protein 24)
- SIK2 (salt inducible kinase 2)
- VPS13C (vacuolar protein sorting 13 homolog C)
- STARD3NL (STARD3 N-terminal like)
- NPHP3-AS1 (NPHP3 antisense RNA 1)
- AAK1 (AP2 associated kinase 1)
- CALCOCO1 (calcium binding and coiled-coil domain 1)
- LOC100505878
- WDR45 (WD repeat domain 45)
- KCTD7 (potassium channel tetramerization domain containing 7)
- LOC100506999
- XG (Xg glycoprotein (Xg blood group))
- NAGK (N-acetylglucosamine kinase)
- LZTS2 (leucine zipper tumor suppressor 2)
- SNX14 (sorting nexin 14)
- SERHL2 (serine hydrolase like 2)
- DNTT (DNA nucleotidylexotransferase)
- PLEKHM1 (pleckstrin homology and RUN domain containing M1)
- PRTG (protogenin)
- IER3IP1 (immediate early response 3 interacting protein 1)
- TBC1D19 (TBC1 domain family member 19)
- RNF150 (ring finger protein 150)
- ZMIZ2 (zinc finger MIZ-type containing 2)
- ZBTB34 (zinc finger and BTB domain containing 34)
- PNMA8A (PNMA family member 8A)
- ZNF564 (zinc finger protein 564)
- PLEKHM3 (pleckstrin homology domain containing M3)
- MIR9-2HG (MIR9-2 host gene)
- UQCRQ (ubiquinol-cytochrome c reductase complex III subunit VII)
- RNF38 (ring finger protein 38)
- GC (GC vitamin D binding protein)
- PANX1 (pannexin 1)
- GBP6 (guanylate binding protein family member 6)
- CREB1 (cAMP responsive element binding protein 1)
- VSTM1 (V-set and transmembrane domain containing 1)
- MACF1 (microtubule actin crosslinking factor 1)
- C1RL (complement C1r subcomponent like)

Gene list: HARA
cell line derived from lung (Cancer Cell Line Encyclopedia)
